Disease: Eversion of lateral third of lower eyelids
Species: Homo sapiens
Database: DisGeNET, all sources
UMLS: C1835801
Class: Finding

Score 0.1 to 0.3 (6):
- CDC42 (cell division cycle 42)
- GRIA3 (glutamate ionotropic receptor AMPA type subunit 3)
- RAP1A (RAP1A, member of RAS oncogene family)
- RAP1B (RAP1B, member of RAS oncogene family)
- KDM6A (lysine demethylase 6A)
- KMT2D (lysine methyltransferase 2D)
